PMC11281550__F6
Homo sapiens, Harmonizome dataset PFOCR Pathway Figure Associations 2024

Changes in metabolites in PI3K/AKT/FOXO signaling pathway after TeA, PAT alone, and combined exposure (Pathway Figure Optical Character Recognition, )

Study: PMC11281550
Link: https://pfocr.wikipathways.org/figures/PMC11281550__F6.html
Set type: pathway
Association: protein-pathway associations extracted from figures in published literature
Measurement: association by literature curation

Genes (17):
- CDK2 (cyclin dependent kinase 2)
- ATM (ATM serine/threonine kinase)
- INS (insulin)
- SMAD4 (SMAD family member 4)
- ATG12 (autophagy related 12)
- EGFR (epidermal growth factor receptor)
- NLK (nemo like kinase)
- SIRT1 (sirtuin 1)
- PTEN (phosphatase and tensin homolog)
- SMAD3 (SMAD family member 3)
- SET (SET nuclear proto-oncogene)
- SKP2 (S-phase kinase associated protein 2)
- INSR (insulin receptor)
- KLF2 (KLF transcription factor 2)
- MDM2 (MDM2 proto-oncogene)
- STAT3 (signal transducer and activator of transcription 3)
- BNIP3 (BCL2 interacting protein 3)
